Gene list: ATP5B
Species: Homo sapiens
Database: Harmonizome dataset NURSA Protein-Protein Interactions
Description: ATP synthase, H+ transporting, mitochondrial F1 complex, beta polypeptide. This gene encodes a subunit of mitochondrial ATP synthase. Mitochondrial ATP synthase catalyzes ATP synthesis, utilizing an electrochemical gradient of protons across the inner membrane during oxidative phosphorylation. ATP synthase is composed of two linked multi-subunit complexes: the soluble catalytic core, F1, and the membrane-spanning component, Fo, comprising the proton channel. The catalytic portion of mitochondrial ATP synthase consists of 5 different subunits (alpha, beta, gamma, delta, and epsilon) assembled with a stoichiometry of 3 alpha, 3 beta, and a single representative of the other 3. The proton channel consists of three main subunits (a, b, c). This gene encodes the beta subunit of the catalytic core. [provided by RefSeq, Jul 2008] (NCBI Entrez Gene Database, 506)
Link: http://www.ncbi.nlm.nih.gov/gene/506
Set type: interacting protein
Association: protein-protein associations by co-occurrence of proteins in complexes recovered using IP-MS
Measurement: protein complex by immuno-precipitation followed by mass spectrometry

Genes (17):
ATP5F1A, H2BC3, H4C1, ACACA, DOCK3, IRAG2, VDAC1, FANCD2, PHB1, CPS1, MYL12B, SLC25A3, PHB2, TMEM109, MVP, ARHGAP9, LCN1
